# Experimental Neoplasms

Organism: Rattus norvegicus
Source: Rat Genome Database disease ontology annotations
Further genes annotated only to more specific terms: 433
Evidence codes: IEP expression pattern; IMP mutant phenotype; ISO sequence orthology

Experimentally induced new abnormal growth of TISSUES in animals to provide models for studying human neoplasms.

Genes annotated directly (84):
- Mir382 (microRNA 382): ISO from CTD PMID:28030816
- Nras (NRAS proto-oncogene, GTPase): ISO from CTD PMID:9205081
- Prl (prolactin): treatment, IEP PMID:26983879
- Cdh1 (cadherin 1): ISO from CTD PMID:27224422
- Spp1 (secreted phosphoprotein 1): ISO from CTD PMID:21852811
- Mir323 (microRNA 323): ISO from CTD PMID:28030816
- Polr1h (RNA polymerase I subunit H): ISO from CTD PMID:16609701
- Tp63 (tumor protein p63): ISO from CTD PMID:25739959
- Il12b (interleukin 12B): ISO from CTD PMID:17332360
- Bsg (basigin): ISO from CTD PMID:21165561
- Txn1 (thioredoxin 1): ISO from CTD PMID:28574600
- Arl6ip5 (ARF like GTPase 6 interacting protein 5): ISO from CTD PMID:29545876
- Mir337 (microRNA 337): ISO from CTD PMID:28030816
- Ifnb1 (interferon beta 1): ISO from CTD PMID:2297754
- Vegfa (vascular endothelial growth factor A): ISO from CTD PMID:20376344
- Axl (Axl receptor tyrosine kinase): ISO from CTD PMID:26206560
- Nqo1 (NAD(P)H quinone dehydrogenase 1): ISO from CTD PMID:21034357
- Mir143 (microRNA 143): ISO from CTD PMID:28736328
- Rictor (RPTOR independent companion of MTOR, complex 2): disease progression, ISO PMID:24244675
- Erbb2 (erb-b2 receptor tyrosine kinase 2): ISO from CTD PMID:14612517
- F2r (coagulation factor II (thrombin) receptor): ISO from CTD PMID:17374729
- Mapk7 (mitogen-activated protein kinase 7): ISO from CTD PMID:29507229
- Arnt (aryl hydrocarbon receptor nuclear translocator): ISO from CTD PMID:9496914
- Igf2bp1 (insulin-like growth factor 2 mRNA binding protein 1): ISO from CTD PMID:37246217
- Kif11 (kinesin family member 11): ISO from CTD PMID:17974955
- Puf60 (poly-U binding splicing factor 60): ISO from CTD PMID:21435101
- Tob1 (transducer of ErbB-2.1): ISO from CTD PMID:12756225
- Sparc (secreted protein acidic and cysteine rich): ISO from CTD PMID:20164124
- Bcr (BCR activator of RhoGEF and GTPase): ISO from CTD PMID:19878872
- Pou5f1 (POU class 5 homeobox 1): ISO from CTD PMID:35506701
- Mir431 (microRNA 431): ISO from CTD PMID:28030816
- Mir370 (microRNA 370): ISO from CTD PMID:28030816
- Mir34b (microRNA 34b): ISO from CTD PMID:22113133
- Ddr1 (discoidin domain receptor tyrosine kinase 1): treatment, ISO PMID:26719540
- Mir433 (microRNA 433): ISO from CTD PMID:28030816
- Itgav (integrin subunit alpha V): treatment, ISO PMID:20841470
- Hdac6 (histone deacetylase 6): ISO from CTD PMID:34524571
- Rb1 (RB transcriptional corepressor 1): ISO from CTD PMID:27137931
- Il2 (interleukin 2): ISO from CTD PMID:1949363
- Trim47 (tripartite motif-containing 47): ISO from CTD PMID:31981573
- Mir300 (microRNA 300): ISO from CTD PMID:28030816
- Rela (RELA proto-oncogene, NF-kB subunit): ISO from CTD PMID:20932960
- Mir381 (microRNA 381): ISO from CTD PMID:28030816
- Isg15 (ISG15 ubiquitin-like modifier): ISO from CTD PMID:35506701
- Uri1 (URI1, prefoldin-like chaperone): ISO from CTD PMID:21397856
- Tnfsf10 (TNF superfamily member 10): ISO from CTD PMID:17767197
- Hrh2 (histamine receptor H 2): ISO from CTD PMID:6224980
- Eno2 (enolase 2): ISO from CTD PMID:22613180
- Hif1a (hypoxia inducible factor 1 subunit alpha): ISO from CTD PMID:28574600
- Ctcf (CCCTC-binding factor): ISO PMID:21896759
- Grep1 (glycine rich extracellular protein 1): ISO from CTD PMID:34652879
- Cdk4 (cyclin-dependent kinase 4): ISO from CTD PMID:20932960
- Kras (KRAS proto-oncogene, GTPase): ISO from CTD PMID:10813127
- Parg (poly (ADP-ribose) glycohydrolase): ISO from CTD PMID:33044785
- Stat3 (signal transducer and activator of transcription 3): ISO from CTD PMID:29507229
- Pcna (proliferating cell nuclear antigen): ISO from CTD PMID:20932960
- Esrra (estrogen related receptor, alpha): ISO from CTD PMID:34524571
- Mapk15 (mitogen-activated protein kinase 15): ISO from CTD PMID:36425765
- Il12a (interleukin 12A): ISO from CTD PMID:17332360
- Ldha (lactate dehydrogenase A): IMP PMID:11085542
- Lect2 (leukocyte cell-derived chemotaxin 2): ISO from CTD PMID:30453282
- Ccnd1 (cyclin D1): ISO from CTD PMID:20932960
- Pip5k1a (phosphatidylinositol-4-phosphate 5-kinase, type 1, alpha): ISO from CTD PMID:34755307
- Ahr (aryl hydrocarbon receptor): ISO from CTD PMID:9496914
- Stim1 (stromal interaction molecule 1): ISO from CTD PMID:27863410
- Hgf (hepatocyte growth factor): ISO from CTD PMID:21273587
- Rasal2 (RAS protein activator like 2): ISO from CTD PMID:34826200
- Tp53 (tumor protein p53): ISO from CTD PMID:12756225
- Mir487b (microRNA 487b): ISO from CTD PMID:28030816
- Prnp (prion protein): ISO from CTD PMID:21265952
- Mir497 (microRNA 497): ISO from CTD PMID:35066776
- Mycn (MYCN proto-oncogene, bHLH transcription factor): ISO from CTD PMID:37246217
- Braf (B-Raf proto-oncogene, serine/threonine kinase): ISO from CTD PMID:28030816
- Pak1 (p21 (RAC1) activated kinase 1): ISO from CTD PMID:35066776
- Pcdh1 (protocadherin 1): treatment, ISO PMID:39047401
- Hras (HRas proto-oncogene, GTPase): ISO from CTD PMID:11552296
- Tnf (tumor necrosis factor): ISO from CTD PMID:12627504
- Usp39 (ubiquitin specific peptidase 39): ISO from CTD PMID:34822033
- Ctnnb1 (catenin beta 1): ISO from CTD PMID:35066776
- Ergic3 (ERGIC and golgi 3): ISO from CTD PMID:27588471
- Ifng (interferon gamma): ISO from CTD PMID:15711825
- Abl1 (ABL proto-oncogene 1, non-receptor tyrosine kinase): ISO from CTD PMID:19878872
- Mir770 (microRNA 770): ISO from CTD PMID:28030816
- Ccr5 (C-C motif chemokine receptor 5): ISO from CTD PMID:35072892

Identifier: DOID:9002170
Synonyms: Experimental Neoplasm
Parent terms: is a disease of cellular proliferation; is a Animal Disease Models
Child terms with annotated genes: Ehrlich tumor carcinoma (3); Experimental Liver Neoplasms (164); Carcinoma, Lewis Lung (11); Experimental Melanoma (23); Experimental Leukemia (9); Experimental Mammary Neoplasms (294); Experimental Sarcoma (9)
